Organism: Drosophila melanogaster
Source: FlyEnrichr library GO Biological Process GeneRIF Predicted zscore
Set type: genes predicted for the term from their co-expression with genes already linked to it

Genes (40):
- Tak1 (TGF-beta activated kinase 1)
- Pi3K92E (Phosphatidylinositol 3-kinase 92E)
- subdued (subdued)
- Slik (Sterile20-like kinase)
- cnk (connector enhancer of ksr)
- SREBP (Sterol regulatory element binding protein)
- Hem (HEM-protein)
- Sos (Son of sevenless)
- gig (gigas)
- Stat92E (Signal-transducer and activator of transcription protein at 92E)
- Csk (C-terminal Src kinase)
- kug (kugelei)
- hyd (hyperplastic discs)
- Map205 (Microtubule-associated protein 205)
- mys (myospheroid)
- Nup98-96 (Nucleoporin 98-96kD)
- pds5 (precocious dissociation of sisters 5)
- Polr2A (RNA polymerase II subunit A)
- mib1 (mind bomb 1)
- foi (fear-of-intimacy)
- Uggt (UDP-glucose-glycoprotein glucosyltransferase)
- Ptp4E (Protein tyrosine phosphatase 4E)
- disp (dispatched)
- Kdm2 (Lysine demethylase 2)
- Dcr-1 (Dicer-1)
- Rok (Rho kinase)
- l(2)gd1 (lethal (2) giant discs 1)
- mop (myopic)
- Chc (Clathrin heavy chain)
- LanB1 (LanB1)
- rod (rough deal)
- AGO2 (Argonaute 2)
- mTor (mechanistic Target of rapamycin)
- Ge-1 (Ge-1)
- cher (cheerio)
- Rme-8 (Receptor mediated endocytosis 8)
- Src42A (Src oncogene at 42A)
- Cyfip (Cytoplasmic FMR1 interacting protein)
- enok (enoki mushroom)
- tefu (telomere fusion)

Gene list: wound healing (GO:0042060)
